Organism: Mus musculus
Source: miEAA, GO Annotations indirect mature

microRNAs (1):
mmu-miR-200a-3p

microRNA set: otic placode development (GO:1905040)
